traumatic
Homo sapiens, Harmonizome dataset GeneRIF Biological Term Annotations

Set type: biological term
Association: gene-biological term associations from literature-supported statements describing functions of genes
Measurement: association by literature curation

Genes (101):
- ABCB1 (ATP binding cassette subfamily B member 1)
- ABCC1 (ATP binding cassette subfamily C member 1 (ABCC1 blood group))
- ABCC2 (ATP binding cassette subfamily C member 2)
- ACTA2 (actin alpha 2, smooth muscle)
- ADCYAP1R1 (ADCYAP receptor type I)
- ADORA2A (adenosine A2a receptor)
- APOA1 (apolipoprotein A1)
- APOE (apolipoprotein E)
- APP (amyloid beta precursor protein)
- AQP4 (aquaporin 4)
- ATF3 (activating transcription factor 3)
- AVP (arginine vasopressin)
- BCL2 (BCL2 apoptosis regulator)
- BDNF (brain derived neurotrophic factor)
- BMP2 (bone morphogenetic protein 2)
- C3 (complement C3)
- C5 (complement C5)
- CAPNS2 (calpain small subunit 2)
- CASP3 (caspase 3)
- CAST (calpastatin)
- CCL18 (C-C motif chemokine ligand 18)
- CD24 (CD24 molecule)
- COL3A1 (collagen type III alpha 1 chain)
- COMT (catechol-O-methyltransferase)
- CRHR1 (corticotropin releasing hormone receptor 1)
- CSF3 (colony stimulating factor 3)
- CSPG4 (chondroitin sulfate proteoglycan 4)
- CTSB (cathepsin B)
- CX3CL1 (C-X3-C motif chemokine ligand 1)
- CX3CR1 (C-X3-C motif chemokine receptor 1)
- CXCL8 (C-X-C motif chemokine ligand 8)
- CXCR2 (C-X-C motif chemokine receptor 2)
- CYCS (cytochrome c, somatic)
- DCX (doublecortin)
- DRD2 (dopamine receptor D2)
- DRD4 (dopamine receptor D4)
- EDN1 (endothelin 1)
- ENO2 (enolase 2)
- EPO (erythropoietin)
- F5 (coagulation factor V)
- FAS (Fas cell surface death receptor)
- FCGR1A (Fc gamma receptor Ia)
- FGF2 (fibroblast growth factor 2)
- FKBP5 (FKBP prolyl isomerase 5)
- FTH1 (ferritin heavy chain 1)
- GAD1 (glutamate decarboxylase 1)
- GFAP (glial fibrillary acidic protein)
- GRM5 (glutamate metabotropic receptor 5)
- HIF1A (hypoxia inducible factor 1 subunit alpha)
- HMGB1 (high mobility group box 1)
- HOMER1 (homer scaffold protein 1)
- HPX (hemopexin)
- IFNG (interferon gamma)
- IGF1 (insulin like growth factor 1)
- IL10 (interleukin 10)
- IL18 (interleukin 18)
- IL1B (interleukin 1 beta)
- IL1RN (interleukin 1 receptor antagonist)
- IL2 (interleukin 2)
- IL6 (interleukin 6)
- ITGAM (integrin subunit alpha M)
- JUN (Jun proto-oncogene, AP-1 transcription factor subunit)
- LPAR1 (lysophosphatidic acid receptor 1)
- LPAR2 (lysophosphatidic acid receptor 2)
- MAN2C1 (mannosidase alpha class 2C member 1)
- MAPT (microtubule associated protein tau)
- MBP (myelin basic protein)
- MYD88 (MYD88 innate immune signal transduction adaptor)
- NAMPT (nicotinamide phosphoribosyltransferase)
- NEFH (neurofilament heavy chain)
- NEWENTRY
- NFKB1 (nuclear factor kappa B subunit 1)
- NGB (neuroglobin)
- NGF (nerve growth factor)
- NOS3 (nitric oxide synthase 3)
- NPPB (natriuretic peptide B)
- NR3C1 (nuclear receptor subfamily 3 group C member 1)
- P2RY12 (purinergic receptor P2Y12)
- PENK (proenkephalin)
- PPARA (peroxisome proliferator activated receptor alpha)
- PROC (protein C, inactivator of coagulation factors Va and VIIIa)
- PTPRZ1 (protein tyrosine phosphatase receptor type Z1)
- RETN (resistin)
- RGS2 (regulator of G protein signaling 2)
- S100A1 (S100 calcium binding protein A1)
- S100B (S100 calcium binding protein B)
- SCGN (secretagogin, EF-hand calcium binding protein)
- SCN8A (sodium voltage-gated channel alpha subunit 8)
- SLC6A3 (solute carrier family 6 member 3)
- SLC6A4 (solute carrier family 6 member 4)
- SLC9A1 (solute carrier family 9 member A1)
- SNCA (synuclein alpha)
- SOX2 (SRY-box transcription factor 2)
- SPTA1 (spectrin alpha, erythrocytic 1)
- SPTAN1 (spectrin alpha, non-erythrocytic 1)
- TARDBP (TAR DNA binding protein)
- TLR1 (toll like receptor 1)
- TPH1 (tryptophan hydroxylase 1)
- TPH2 (tryptophan hydroxylase 2)
- UCHL1 (ubiquitin C-terminal hydrolase L1)
- VEGFA (vascular endothelial growth factor A)
